inositol-5-diphosphate-1,2,3,4,6-pentakisphosphate diphosphatase activity
Homo sapiens, Gene Ontology annotations

Catalysis of the reaction: 5-diphospho-1D-myo-inositol 1,2,3,4,6-pentakisphosphate + H2O = 1D-myo-inositol 1,2,3,4,5,6-hexakisphosphate + phosphate + H+.

Identifier: GO:0052845
Parent terms: is a inositol diphosphate pentakisphosphate diphosphatase activity
Aspect: molecular function
Evidence codes: EXP inferred from experiment; IBA biological aspect of ancestor; IDA direct assay; IEA electronic annotation

Genes annotated directly (5):
- NUDT3 (nudix hydrolase 3): enables, EXP PMID:10585413; EXP PMID:12370170; EXP PMID:34788624; EXP PMID:9822604; 2 more
- NUDT4 (nudix hydrolase 4): enables, IBA; IEA
- NUDT11 (nudix hydrolase 11): enables, IDA PMID:12105228; IDA (occurs in cytosol) PMID:12121577; IBA
- NUDT4B (nudix hydrolase 4B): enables, IBA
- NUDT10 (nudix hydrolase 10): enables, IDA PMID:12105228; IDA (occurs in cytosol) PMID:12121577; IBA
